GO term: negative regulation of Arp2/3 complex-mediated actin nucleation
Species: Aspergillus nidulans FGSC A4
Database: Gene Ontology annotations
Description: Any process that stops, prevents, or reduces the frequency, rate or extent of actin nucleation mediated by the Arp2/3 complex and interacting proteins.
Identifier: GO:0034316
Parent terms: is a regulation of Arp2/3 complex-mediated actin nucleation; is a negative regulation of actin nucleation
Regulates: negatively regulates Arp2/3 complex-mediated actin nucleation
Aspect: biological process
Evidence codes: IBA biological aspect of ancestor; IEA electronic annotation

Genes annotated directly (3):
- ANIA_06341 (coronin): involved in, IEA
- ANIA_02756 (protein slaB): involved in, IEA
- ANIA_00184 (GMF family protein): involved in, IBA; IEA
